increased susceptibility to oomycete infection
Caenorhabditis elegans, WormBase phenotype annotations

Animals are more prone to infection, sickness and/or death caused by oomycete pathogens compared to control animals.

Identifier: WBPhenotype:0002638
Parent terms: is a pathogen susceptibility increased

Genes whose perturbation gives this phenotype (3):
- tax-2 (Cyclic nucleotide-binding domain-containing protein): (allele) WBPaper00060871
- elt-3 (Transcription factor elt-3): (allele) WBPaper00060871
- tax-4 (Cyclic nucleotide-gated channel): (allele) WBPaper00060871
